response to vasopressin
Rattus norvegicus, Gene Ontology annotations

Any process that results in a change in state or activity of a cell or an organism (in terms of movement, secretion, enzyme production, gene expression, etc.) as a result of a vasopressin stimulus.

Identifier: GO:1904116
Parent terms: is a response to peptide hormone
Child terms with annotated genes: cellular response to vasopressin (7)
Aspect: biological process
Evidence codes: IEP expression pattern

Genes annotated directly (4):
- Pcyt1b (phosphate cytidylyltransferase 1B, choline): involved in, IEP PMID:10739892
- Scnn1a (sodium channel epithelial 1 subunit alpha): involved in, IEP PMID:16528252
- Scnn1b (sodium channel epithelial 1 subunit beta): involved in, IEP PMID:16528252
- Scnn1g (sodium channel epithelial 1 subunit gamma): involved in, IEP PMID:16528252

Further genes annotated to more specific terms (4):
Rangap1 Plcb1 Adcy6 Cdc6
